Compound: GV-58
Species: Homo sapiens
Database: Probes & Drugs

Targets (9):
- CACNA1A (calcium voltage-gated channel subunit alpha1 A): cellular pActivity 5.06
- CACNA1B (calcium voltage-gated channel subunit alpha1 B): cellular pActivity 5.14
- CCNA1 (cyclin A1): biochemical pActivity 5.48
- CCNA2 (cyclin A2): biochemical pActivity 5.48
- CCNB1 (cyclin B1): biochemical pActivity 4.69
- CDK1 (cyclin dependent kinase 1): biochemical pActivity 4.69
- CDK2 (cyclin dependent kinase 2): biochemical pActivity 5.48
- CDK5 (cyclin dependent kinase 5): biochemical pActivity 5.52
- CDK5R1 (cyclin dependent kinase 5 regulatory subunit 1): biochemical pActivity 5.52
